Organism: Homo sapiens
Source: Harmonizome dataset HMDB Metabolites of Enzymes
Set type: metabolite
Association: protein-metabolite associations by manual literature curation
Measurement: association by literature curation

Genes (62):
- ABCA7 (ATP binding cassette subfamily A member 7)
- GALC (galactosylceramidase)
- CERT1 (ceramide transporter 1)
- CERS1 (ceramide synthase 1)
- CD1C (CD1c molecule)
- CPTP (ceramide-1-phosphate transfer protein)
- KLRB1 (killer cell lectin like receptor B1)
- HEXB (hexosaminidase subunit beta)
- UGCG (UDP-glucose ceramide glucosyltransferase)
- PIGQ (phosphatidylinositol glycan anchor biosynthesis class Q)
- SMPD3 (sphingomyelin phosphodiesterase 3)
- GM2A (ganglioside GM2 activator)
- SMPD1 (sphingomyelin phosphodiesterase 1)
- PIGP (phosphatidylinositol glycan anchor biosynthesis class P)
- PIGH (phosphatidylinositol glycan anchor biosynthesis class H)
- GBA2 (glucosylceramidase beta 2)
- PIGX (phosphatidylinositol glycan anchor biosynthesis class X)
- ASAH2B (N-acylsphingosine amidohydrolase 2B)
- PIGA (phosphatidylinositol glycan anchor biosynthesis class A)
- CD1D (CD1d molecule)
- SMPD2 (sphingomyelin phosphodiesterase 2)
- ASAH2 (N-acylsphingosine amidohydrolase 2)
- HEXA (hexosaminidase subunit alpha)
- PIGT (phosphatidylinositol glycan anchor biosynthesis class T)
- ENPP7 (ectonucleotide pyrophosphatase/phosphodiesterase 7)
- PLEKHA8 (pleckstrin homology domain containing A8)
- NPC2 (NPC intracellular cholesterol transporter 2)
- B3GALT5 (beta-1,3-galactosyltransferase 5)
- ACER1 (alkaline ceramidase 1)
- PIGZ (phosphatidylinositol glycan anchor biosynthesis class Z (Gwada blood group))
- PIGB (phosphatidylinositol glycan anchor biosynthesis class B)
- GLA (galactosidase alpha)
- PIGY (phosphatidylinositol glycan anchor biosynthesis class Y)
- PIGW (phosphatidylinositol glycan anchor biosynthesis class W)
- CERS5 (ceramide synthase 5)
- PIGG (phosphatidylinositol glycan anchor biosynthesis class G (EMM blood group))
- PIGF (phosphatidylinositol glycan anchor biosynthesis class F)
- SMPD4 (sphingomyelin phosphodiesterase 4)
- B3GALNT1 (beta-1,3-N-acetylgalactosaminyltransferase 1 (Globoside blood group))
- GLTP (glycolipid transfer protein)
- PIGK (phosphatidylinositol glycan anchor biosynthesis class K)
- CD1B (CD1b molecule)
- PIGO (phosphatidylinositol glycan anchor biosynthesis class O)
- PLEKHA8P1 (pleckstrin homology domain containing A8 pseudogene 1)
- A4GALT (alpha 1,4-galactosyltransferase (P1PK blood group))
- CD1E (CD1e molecule)
- PIGV (phosphatidylinositol glycan anchor biosynthesis class V)
- ACER2 (alkaline ceramidase 2)
- LBP (lipopolysaccharide binding protein)
- PIGN (phosphatidylinositol glycan anchor biosynthesis class N)
- B3GNT5 (UDP-GlcNAc:betaGal beta-1,3-N-acetylglucosaminyltransferase 5)
- CD1A (CD1a molecule)
- GPAA1 (glycosylphosphatidylinositol anchor attachment 1)
- PIGM (phosphatidylinositol glycan anchor biosynthesis class M)
- GLTPD2 (glycolipid transfer protein domain containing 2)
- ASAH1 (N-acylsphingosine amidohydrolase 1)
- PIGL (phosphatidylinositol glycan anchor biosynthesis class L)
- PIGC (phosphatidylinositol glycan anchor biosynthesis class C)
- PIGS (phosphatidylinositol glycan anchor biosynthesis class S)
- PIGU (phosphatidylinositol glycan anchor biosynthesis class U)
- GBGT1 (globoside alpha-1,3-N-acetylgalactosaminyltransferase 1 (FORS blood group))
- GBA1 (glucosylceramidase beta 1)

Gene set: Trihexosylceramide (d18:1/24:0)
Link: http://www.hmdb.ca/metabolites/HMDB04886
